GO term: pore complex
Species: Escherichia coli K-12
Database: Gene Ontology annotations
Description: A protein complex providing a discrete opening in a membrane that allows the passage of gases and/or liquids.
Identifier: GO:0046930
Synonyms: pore
Parent terms: is a membrane protein complex
Aspect: cellular component
Evidence codes: IBA biological aspect of ancestor; IDA direct assay; TAS traceable author statement

Genes annotated directly (5):
- ompN (outer membrane porin N): part of, IBA
- phoE (outer membrane porin PhoE): part of, IDA PMID:12091383; IBA
- ompF (outer membrane porin F): part of, IDA PMID:1380671; IBA
- ompC (outer membrane porin C): part of, TAS PMID:2580220; IBA
- tsx (nucleoside-specific channel-forming protein Tsx): part of, IDA PMID:15272310
